Organism: Xenopus laevis
Source: Gene Ontology annotations
Aspect: biological process
Evidence codes: ISS sequence or structural similarity

Genes annotated directly (1):
- kcnq1.L (potassium channel, voltage gated KQT-like subfamily Q, member 1 L homeolog): acts upstream of or within, ISS

GO term: intestinal absorption
A process in which nutrients are taken up from the contents of the intestine.
Identifier: GO:0050892
Parent terms: is a digestive system process
